MP:0004485 increased response of heart to induced stress
Mus musculus, Enrichr library MGI Mammalian Phenotype 2017

Set type: genes associated with a phenotype

Genes (31):
- Abcb10 (ATP-binding cassette, sub-family B member 10)
- Apln (apelin)
- Atp2a2 (ATPase, Ca++ transporting, cardiac muscle, slow twitch 2)
- Casq2 (calsequestrin 2)
- Cdk5rap1 (CDK5 regulatory subunit associated protein 1)
- Flt1 (FMS-like tyrosine kinase 1)
- Glrx3 (glutaredoxin 3)
- Gpr22 (G protein-coupled receptor 22)
- Hrc (histidine rich calcium binding protein)
- Inpp5f (inositol polyphosphate-5-phosphatase F)
- Klf15 (Kruppel-like transcription factor 15)
- Ldb3 (LIM domain binding 3)
- Map3k1 (mitogen-activated protein kinase kinase kinase 1)
- Mapk8 (mitogen-activated protein kinase 8)
- Mir22 (microRNA 22)
- Mybpc3 (myosin binding protein C, cardiac)
- Myl2 (myosin, light polypeptide 2, regulatory, cardiac, slow)
- Mylk3 (myosin light chain kinase 3)
- Myoz2 (myozenin 2)
- Nek6 (NIMA (never in mitosis gene a)-related expressed kinase 6)
- Nox4 (NADPH oxidase 4)
- Pla2g4a (phospholipase A2, group IVA (cytosolic, calcium-dependent))
- Plce1 (phospholipase C, epsilon 1)
- Ppargc1a (peroxisome proliferative activated receptor, gamma, coactivator 1 alpha)
- Raf1 (Raf1 proto-oncogene, serine/threonine kinase)
- Rassf1 (Ras association (RalGDS/AF-6) domain family member 1)
- Ryr2 (ryanodine receptor 2, cardiac)
- Tcap (titin-cap)
- Thbs4 (thrombospondin 4)
- Timp3 (tissue inhibitor of metalloproteinase 3)
- Trpm2 (transient receptor potential cation channel, subfamily M, member 2)
